GO term: dephosphorylation
Species: Nakaseomyces glabratus CBS 138
Database: Gene Ontology annotations
Description: The process of removing one or more phosphoric (ester or anhydride) residues from a molecule.
Identifier: GO:0016311
Parent terms: is a phosphate-containing compound metabolic process
Child terms with annotated genes: protein dephosphorylation (13); phospholipid dephosphorylation (1)
Aspect: biological process
Evidence codes: IEA electronic annotation

Genes annotated directly: acts upstream of or within, IEA (9):
- CAGL0M06765g
- CAGL0C05423g
- CAGL0L04180g
- CAGL0G01320g
- CAGL0L02827g
- CAGL0J03256g
- CAGL0B03377g
- CAGL0F06809g
- CAGL0I09064g

Further genes annotated to more specific terms (7):
- CAGL0J08657g
- CAGL0F05973g
- CAGL0D02464g
- CAGL0E00649g
- CAGL0I05038g
- CAGL0C04499g
- CAGL0A04301g
